negative regulation of cell motility
Danio rerio, Gene Ontology annotations

Any process that stops, prevents, or reduces the frequency, rate or extent of cell motility.

Identifier: GO:2000146
Synonyms: negative regulation of cell locomotion; negative regulation of movement of a cell
Parent terms: is a negative regulation of locomotion; is a negative regulation of cellular process; is a regulation of cell motility
Regulates: negatively regulates cell motility
Child terms with annotated genes: negative regulation of cell migration (27)
Aspect: biological process
Evidence codes: IBA biological aspect of ancestor; IEA electronic annotation

Genes annotated directly (2):
- ap1ar (adaptor related protein complex 1 associated regulatory protein): involved in, IEA
- ccdc125 (coiled-coil domain containing 125): involved in, IBA

Further genes annotated to more specific terms (27):
- anos1a (anosmin 1a)
- anos1b (anosmin 1b)
- arhgap4b (Rho GTPase activating protein 4b)
- arpin (actin related protein 2/3 complex inhibitor)
- churc1 (churchill domain containing 1)
- fignl2 (fidgetin like 2)
- inpp5d (inositol polyphosphate-5-phosphatase D)
- inppl1a (inositol polyphosphate phosphatase like 1a)
- lbx2 (ladybird homeobox 2)
- lef1 (lymphoid enhancer binding factor 1)
- llgl2 (LLGL scribble cell polarity complex component 2)
- lmln (leishmanolysin like peptidase)
- lrch1 (leucine-rich repeats and calponin homology (CH) domain containing 1)
- miip (migration and invasion inhibitory protein)
- nexmifa (neurite extension and migration factor a)
- phf8 (PHD finger protein 8)
- prox1a (prospero homeobox 1a)
- rap2aa (RAP2A, member of RAS oncogene family a)
- rap2ab (RAP2A, member of RAS oncogene family b)
- ripor2 (RHO family interacting cell polarization regulator 2)
- s1pr2 (sphingosine-1-phosphate receptor 2)
- smad5 (SMAD family member 5)
- srgap1a (SLIT-ROBO Rho GTPase activating protein 1a)
- srgap2 (SLIT-ROBO Rho GTPase activating protein 2)
- srgap3 (SLIT-ROBO Rho GTPase activating protein 3)
- stk24b (serine/threonine kinase 24b (STE20 homolog, yeast))
- tnfrsf19 (tumor necrosis factor receptor superfamily, member 19)
